Organism: Rattus norvegicus
Source: Rat Genome Database disease ontology annotations
Evidence codes: ISO sequence orthology

Genes annotated directly (1):
- Dguok (deoxyguanosine kinase): ISO from OMIM; ISO from ClinVar PMID:12205643

Disease: autosomal recessive progressive external ophthalmoplegia with mitochondrial DNA deletions 4
A chronic progressive external ophthalmoplegia characterized by adult onset of eye muscle weakness and proximal limb muscle weakness that has material basis in homozygous or compound heterozygous mutation in the DGUOK gene on chromosome 2p13.1.
Identifier: DOID:0111516
Synonyms: adult-onset multiple mitochondrial DNA deletion syndrome due to DGUOK deficiency; adult-onset multiple mtDNA deletion syndrome due to DGUOK deficiency; PEOB4; progressive external ophthalmoplegia, autosomal recessive 4
Parent terms: is a Progressive External Ophthalmoplegia with Mitochondrial DNA Deletions, Autosomal Recessive
